Disease: Premature Infant Diseases
Species: Homo sapiens
Database: Rat Genome Database disease ontology annotations
Description: Diseases that occur in PREMATURE INFANTS.
Identifier: DOID:9004676
Parent terms: is a Infant, Newborn, Diseases
Child terms with annotated genes: bronchopulmonary dysplasia (38); newborn respiratory distress syndrome (102); retinopathy of prematurity (60); periventricular leukomalacia (53); Ichthyosis Prematurity Syndrome (1)
Evidence codes: EXP inferred from experiment

Genes annotated directly (1):
- ACE (angiotensin I converting enzyme): EXP from CTD PMID:14657821

Further genes annotated to more specific terms (230):
MAGEL2, GAMT, CIC, HIF1A, NF1, FOXG1, TSC2, H1-4, DNAH11, DLL4, ASXL3, NOS2, CSNK2A2, EPO, CACNA1A, DDX3X, RPS6KA3, H19, CASP8, NPRL2, PTGER3, CTNNA1, ARMC9, MBP, STAT1,
MIR145, STAT3, UGP2, MECP2, MCOLN1, CSNK2A1, ADCY9, CCDC39, HSD17B10, ARID1A, SCNN1B, CAMK2B, HLA-B, PDCD10, SLC12A2, DPP6, TP53, IL1RN, MOB1A, PARP1, NPSR1, IHH, LAMA2, FAS, EBF3,
SAMHD1, VARS2, MED12, PPARG, ZNF865, RPL10, LZTR1, HGF, IFIH1, TUBB, RPH3A, CXCL1, SLC25A10, NEB, MEGF10, ABCA3, CLCN5, STXBP1, IGHMBP2, KDM5C, TBCE, ADIPOQ, HLA-DRB1, SUPT5H, NFIX,
DAG1, NTN1, PIEZO2, RAX2, GHRL, ANGPT2, TNNT2, GSTT1, CLCN4, EPHB4, MBL2, IGF1, ADRB3, AFG3L2, NOTCH1, SFTPA1, COL2A1, CCBE1, PLA2G6, PTAFR, IL1B, PQBP1, MT-TL1, ZNF292, FXR1,
ICAM1, UBE3B, GHSR, CDK13, CCL7, GNAS, PURA, MAPK8, NALCN, HESX1, BAX, DYRK1A, C7, EPG5, SOD1, SURF1, SNRNP200, TBCK, CCN1, XRCC4, TMEM67, HMGB1, IRAK4, SGTA, FLT1,
POGZ, NSD2, PPFIA3, PIGQ, MMP9, MYT1L, SYVN1, TNF, NDST1, SFTPA2, FBN1, FASLG, CASP3, ADGRG1, RAF1, HMBS, POSTN, SCGB1A1, SCNN1A, CC2D1A, ARID1B, CD209, COL4A5, VEGFA, CSNK2B,
C6, EFNB2, SFTPC, DOK7, DPAGT1, CAT, AGT, CUL4B, PEX1, NOS1, PRPS1, CNTNAP1, MUC1, POR, PTPN11, TXN, NIPBL, SFTPB, BRAT1, PMM2, KDR, BCKDK, GSTM1, SLC27A4, AMER1,
HSPG2, SFTPD, IL10, AMIGO2, NSD1, SCN2A, ALG1, RPS6KC1, NKX2-1, VDR, ALDH5A1, ZBTB18, PCGF2, EHMT1, KRAS, MIR126, CASP9, FLNA, CIT, MYBPC1, AFF2, NDP, AUTS2, EDN1, MOBP,
TUG1, KMT2B, KMT2A, CYP2U1, MIF, CHAMP1, BID, BCL2, IGFBP3, ERF, EPAS1, HMOX1, CHRNA2, NFKBIA, CHI3L1, SERPINF1, EP300, TRIP11, NKX2-5, GSTP1, CAPN1, EPOR, NOS3, SERPINE1, ATP7A,
DYNC2H1, FGFR2, EFL1, DENND5B, CCL2
